# 4-hydroxy-3-methylbut-2-enyl-diphosphate synthase activity (flavodoxin)

Organism: Escherichia coli K-12
Source: Gene Ontology annotations
Aspect: molecular function
Evidence codes: IEA electronic annotation

Catalysis of the reaction: (2E)-4-hydroxy-3-methylbut-2-enyl diphosphate + 2 H+ + H2O + oxidized [flavodoxin] = 2-C-methyl-D-erythritol 2,4-cyclic diphosphate + reduced [flavodoxin].

Genes annotated directly (1):
- ispG ((E)-4-hydroxy-3-methylbut-2-enyl-diphosphate synthase (flavodoxin)): enables, IEA

Identifier: GO:0141197
Parent terms: is a oxidoreductase activity, acting on CH or CH2 groups, with an iron-sulfur protein as acceptor
